Organism: Xenopus laevis
Source: Alliance of Genome Resources disease annotations
Evidence codes: IEA electronic annotation

Associated genes (2):
- gnb5.L (guanine nucleotide binding protein (G protein), beta 5 L homeolog): implicated via orthology, IEA based on GNB5 (Hsa)
- gnb5.S (guanine nucleotide binding protein (G protein), beta 5 S homeolog): implicated via orthology, IEA based on GNB5 (Hsa)

Disease: Lodder-Merla syndrome type 1 with impaired intellectual development and cardiac arrhythmia
A syndrome that is characterized by delayed psychomotor development, severe intellectual disability with poor or absent speech, and bradycardia and/or cardiac sinus arrhythmias and that has material basis in homozygous or compound heterozygous mutation in the GNB5 gene on chromosome 15q21.
Identifier: DOID:0081008
Synonyms: GNB5-related intellectual disability-cardiac arrhythmia syndrome; IDDCA; intellectual developmental disorder with cardiac arrhythmia
Parent terms: is a autosomal recessive disease; is a intellectual disability; is a syndrome; is a Cardiac Arrhythmias; is a Psychomotor Disorders
